coarse hair
Mus musculus, Mouse Genome Informatics, Mammalian Phenotype annotations of single-gene genotypes

hair shafts that are twisted or coiled and are of uneven thickness produce an overall rugged or uneven appearance and roughness to the touch

Identifier: MP:0002832
Parent terms: is a abnormal hair texture

Genes whose perturbation gives this phenotype (9):
- Col1a1 (collagen, type I, alpha 1): Col1a1<tm1(tetO-Lin28a)Gqda>/Col1a1<+> PMID:20512147
- Atp7a (ATPase, copper transporting, alpha polypeptide): Atp7a<Mo-blo>/Y PMID:1115218; Atp7a<Mo-blo>/Atp7a<+> PMID:1115218
- Padi3 (peptidyl arginine deiminase, type III): Padi3<tm1a(KOMP)Wtsi>/Padi3<tm1a(KOMP)Wtsi> PMID:27866708
- Gsdma3 (gasdermin A3): Gsdma3<M1Btlr>/Gsdma3<+>; Gsdma3<M1Btlr>/Gsdma3<M1Btlr>
- Ids (iduronate 2-sulfatase): Ids<tm1Muen>/Y PMID:17876721
- Vegfa (vascular endothelial growth factor A): Vegfa<tm2Pec>/Vegfa<tm2Pec> PMID:11381259
- Efemp1 (epidermal growth factor-containing fibulin-like extracellular matrix protein 1): Efemp1<tm2Lmar>/Efemp1<tm2Lmar> PMID:17872905
- Prlr (prolactin receptor): Prlr<tm1Cnp>/Prlr<tm1Cnp> PMID:11356702
- Eda (ectodysplasin-A): Eda<Ta-33H>/Y; Eda<Ta-26H>/Y
